Transcription factor: Thrb (thyroid hormone receptor beta)
Species: Rattus norvegicus
Database: TFLink, small- and large-scale evidence

Targets (1):
Myh6
